Organism: Rattus norvegicus
Source: Gene Ontology annotations
Aspect: cellular component
Evidence codes: IBA biological aspect of ancestor; IDA direct assay; IEA electronic annotation; ISO sequence orthology; ISS sequence or structural similarity

Genes annotated directly (11):
- Tmem38a (transmembrane protein 38a): is active in, IBA; ISO | located in, ISS; IEA
- Klhl41 (kelch-like family member 41): is active in, IBA | located in, ISS; IEA; ISO
- Stim1 (stromal interaction molecule 1): located in, ISS; ISO
- Fkbp1a (FKBP prolyl isomerase 1A): is active in, IBA | located in, ISS; IEA; ISO
- Ryr2 (ryanodine receptor 2): is active in, ISS; IBA | located in, IDA (part of regular ventricular cardiac myocyte) PMID:11053140; ISS; IEA; ISO
- Tmem38b (transmembrane protein 38B): is active in, IBA
- Fkbp1b (FKBP prolyl isomerase 1B): is active in, IBA | located in, ISO
- Ryr1 (ryanodine receptor 1): is active in, IBA | located in, IDA PMID:11316255; IDA PMID:21454501; IEA; ISO
- Tmem109 (transmembrane protein 109): located in, ISS; IEA
- Slc30a7 (solute carrier family 30 member 7): located in, IDA PMID:28232492
- Cherp (calcium homeostasis endoplasmic reticulum protein): located in, IDA PMID:21454501

Genes annotated directly: located in, ISS; IEA; ISO (10):
Atp2a3, Reep5, Dhrs7c, Rtn2, Jph2, Sln, Trdn, Atp2a2, Atp2a1, Pln

Genes annotated directly: located in, IEA (8):
Syne2 Camk2g Srl Camk2d Casq1 Camk2b Bbs5 AABR07005775.1

Genes annotated directly: located in, IEA; ISO (4):
Asph, Ryr3, Dmpk, Mrln

Genes annotated directly: located in, ISO (4):
Itpr2, Nos1ap, Nos1, Hrc

Further genes annotated to more specific terms (2):
- Akap6 (A-kinase anchoring protein 6)
- Jph1 (junctophilin 1)

GO term: sarcoplasmic reticulum membrane
The lipid bilayer surrounding the sarcoplasmic reticulum.
Identifier: GO:0033017
Parent terms: is a endoplasmic reticulum membrane; is a bounding membrane of organelle; part of sarcoplasmic reticulum
Child terms with annotated genes: junctional sarcoplasmic reticulum membrane (6); ryanodine receptor complex (3); phospholamban complex (1)
